Relations of Homo sapiens TRAT1 in curated interaction databases, through Pathway Commons

TRAT1 interacts with ACADVL (BioGRID) [PMID 33961781]; BDKRB1 (IntAct/BioGRID) [PMID 28298427]; CAMK2B (BioGRID) [PMID 33961781]; CD247 (BioGRID/HPRD) [PMID 9687533, 11390434]; CD3E (HPRD) [PMID 9687533]; DACT3 (BioGRID) [PMID 33961781]; FHL2 (BioGRID) [PMID 33961781]; FYN (BioGRID/HPRD) [PMID 9687533, 10790433]; GOPC (BioGRID) [PMID 33961781]; GRB2 (BioGRID) [PMID 10790433]; IFT22 (BioGRID) [PMID 33961781]; LCK (BioGRID/HPRD) [PMID 9687533, 10790433]; LCP2 (BioGRID) [PMID 10790433]; LYN (BioGRID/HPRD) [PMID 9687533, 10790433]; PIK3R1 (HPRD) [PMID 9687533, 10723796]; PLAAT4 (BioGRID) [PMID 22607805]; PLCD3 (BioGRID) [PMID 33961781]; PLXDC2 (BioGRID) [PMID 33961781]; RHBDF2 (BioGRID) [PMID 33961781]; SEC22A (IntAct/BioGRID) [PMID 32296183]; SPMIP9 (BioGRID) [PMID 33961781]; SRC (HPRD) [PMID 9687533]; SSR3 (BioGRID) [PMID 33961781]; USP12 (BioGRID) [PMID 26811477]; YWHAE (BioGRID) [PMID 22607805].